# Leukopenia

Organism: Homo sapiens
Source: Harmonizome dataset CTD Gene-Disease Associations
Set type: disease
Association: gene-disease associations by manual literature curation
Measurement: association by literature curation

decrease in no. of leukocytes (Experimental Factor Ontology, EFO_0004233)

Genes (1637):
NAT2, TPMT, ASPG, IFNA2, IL2, IL3, CSF3, CASP3, TP53, BCL2, CDKN1A, TNF, ABCB1, BAX, ABCC1, IL6, GSTP1, IFNG, CAT, IL1B, CYP3A4, BCL2L1, TGFB1, CASP8, ABCC2,
RELA, MYC, TYMS, FAS, H2AX, SOD2, PARP1, TYMP, ABCG2, ERBB2, CXCL8, CASP9, VEGFA, CCL2, F3, TOP2A, MGMT, FOS, CCND1, IL4, JUN, MAPK3, BIRC5, MAPK1, CDKN1B,
NR3C1, GSTM1, AKT1, IGFBP3, FASLG, PTGS2, EGR1, NFKB1, EGFR, CCNB1, CDK2, RB1, TNFSF10, IGF1, GADD45A, HMOX1, CSF2, MPO, DDIT3, CYP1A1, RAD51, NFKBIA, MDM2, MAPK8, MMP9,
PCNA, SERPINE1, ABCC3, BID, NOS2, E2F1, CYP1A2, XIAP, IL10, CD44, CASP7, PPARG, POR, DHFR, CDK1, S100A9, CLU, FGF2, COL1A1, EDN1, VCAM1, MCL1, ALB, S100A8, ALDH1A1,
DPYD, THBS1, NQO1, BDNF, HIF1A, FHL1, TAGLN, CDKN2A, CYP3A5, MMP1, MMP2, IFITM1, TNFRSF10B, PRC1, GSK3B, EPO, ID2, NFE2L2, CDA, ERBB3, IGF1R, CDKN1C, MBP, BIRC2, MAPK9,
NR1I2, GPX3, CXCL1, SPARC, SERPINB2, SPP1, CYCS, TIMP1, CCNG2, SGK1, BIRC3, DUSP1, NOS3, ERCC1, G0S2, FASN, PRKCZ, IL1A, CITED2, TFAP2A, TERT, MMP3, CCNE1, AXL, CCNG1,
PLAT, CFLAR, BAD, CXCL12, ICAM1, PRKCD, CP, RBM17, ATP7A, CTNNB1, CCND3, VIM, TRIM2, CSF1, ABCC4, EDNRB, SPON1, HRAS, BAK1, VCAN, ATF3, TAP1, CASP2, SLC29A1, SOD1,
S100A4, TNFAIP3, BTG2, CHEK1, GSTT1, CREB1, ATF4, PRKCB, NEDD9, MKI67, BSCL2, APEX1, ITPR1, SCD, EGF, XRCC1, AURKA, CCNA2, POSTN, ASNS, CXCL2, TFPI2, RRM2, CASP1, SLC2A3,
TXNRD1, TFPI, SLC22A8, CTSL, CTH, ERBB4, CEBPB, FN1, MAPK14, FDFT1, PMP22, STAT3, ATF5, EIF4EBP1, VDR, SLC3A2, IGFBP5, SLC7A5, SRGN, GSR, CYP2C9, XBP1, CCND2, SLC1A5, TAC1,
RGS16, HSPB1, SLC22A5, FSHB, CASP6, ISG15, C3, TNFRSF11B, CFD, BTG1, CCN2, ANKRD1, DDIT4, RGS4, FCGR2B, PTK2, BBC3, VWF, IFIT1, MYB, NRP1, COL1A2, GJA1, STAT1, LMNB1,
ASS1, GCLC, IER3, TOP1, TXNIP, INHBA, TSC2, CCNB2, F2, SLC22A7, CCNE2, HSPA2, FKBP5, DKK1, INSIG1, CHEK2, TCF7L2, ALAD, RUNX3, IL16, FAM171A1, ALAS2, MAP2K3, TNNI3, IL1R1,
COL6A2, MARCKS, AREG, CDK4, LDLR, HSPA5, XRCC5, GPX1, MMP13, HSPA1A, CYP1B1, EDNRA, CXCR4, PHLDA3, TNFRSF1A, NFIB, CYP2E1, HBEGF, HMGCS1, MAP2K1, LAMC2, AGT, BNIP3, ESR1, HSPA8,
PLA2G4A, SDC1, CD14, SLC31A1, APP, IL18, GDF15, APAF1, TIMP2, PDE4B, KLF4, KIF23, KRT18, TLR4, GCLM, RRM2B, SFN, ADA, ALDOA, CALD1, XDH, TUBA4A, MAP2K2, BTG3, ACKR3,
PLAU, ANXA4, THRA, IRS1, KRT8, SRXN1, UGT1A1, FBLN1, TFF3, KCTD12, COX17, FYN, ODC1, PRLR, POLB, MT1A, PPP1R15A, COL3A1, MT2A, BRCA1, TGFB2, HMGCS2, CDC25A, CAMK2B, GNAI2,
MTOR, PKP2, FOXO3, TNFSF9, S100P, GATA3, MAP4, APOBEC3C, NUPR1, SAT1, CXCL10, GADD45G, KLF6, GBP1, NFAT5, GSTA3, FANCG, MAP2K6, SLC22A2, CES2, NGF, COL6A1, LCN2, LEP, S100A11,
COL6A3, SOCS1, RBL1, HSPA9, MAP3K8, MPG, E2F3, PRL, TPI1, CAV1, PMAIP1, UQCRC1, CDK7, GAPDH, RGS2, VLDLR, KIF20A, ATP5ME, IL15, CDKN3, PLK1, ACHE, UNG, G6PD, RGS1,
TIMP3, CYP2C19, CYP2D6, EPHX1, STOM, PIK3R3, IFNA1, GPX2, DUSP4, RARA, RHOA, ADM, CKB, RPS27L, AIFM1, ABCB11, AR, PPP3CA, NES, TFRC, NBN, ACACA, LHX2, CDC6, GADD45B,
PRKACB, KPNA2, LAMC1, BCL2L11, KEAP1, SLC7A11, GFAP, IFRD1, EPOR, RAMP1, PIGA, PELO, UBE2C, MSMO1, ADIPOQ, CCN1, TPD52L1, SEC31A, RHOBTB3, NR4A1, TUBB, CPT2, MAP1LC3B, LIMCH1, PPP1R2,
TJP3, IGFBP7, CCL5, CYB5A, BCL6, IL1RN, LAMB3, CD59, FDXR, HSPA1B, HMGB1, LPL, CDH1, FANCC, CD83, MAP3K1, IFI6, PECAM1, PSD3, OSBPL10, ME1, ALAS1, AQP1, SLC16A1, NR2F1,
SPHK1, GPR137B, LHB, LMCD1, TMEM97, PRKCA, SLC22A6, BMP4, IGFBP4, CYP8B1, ITGB5, COX6A1, SLC47A1, COCH, ATP7B, SKP2, GPNMB, MCAM, SLC12A3, PLTP, PRNP, ESR2, CCL3, INHBE, CTSB,
KRAS, GEM, ADD3, HADH, PPARD, GAMT, BMAL1, IL23A, RPA1, RRAS, CD274, LGALS3, CDK6, CD36, CD38, ZFP36L1, PTEN, DKK3, TRIB2, RPS6KA2, DCN, MAP3K5, RFC3, HOMER1, NUCLEOLIN,
ATP2A2, NBL1, TNFSF11, IL12B, BUB3, TOR1A, GLUL, ECHS1, FGF9, BCAT1, NPPA, CAMKK2, HDAC4, ATP5PO, RAD23A, ARF1, PFKP, PF4, CXCL5, SFXN1, TGFBR3, GPSM2, ANXA2, SREBF1, DIABLO,
PLK2, REL, IDH2, ID3, TTK, ST3GAL1, RAC1, LPIN1, KCNH2, HLA-F, ISG20L2, POLG, DBF4, NFIC, HMGB2, NPPB, DCT, CLCN3, DUSP2, ZEB1, RORA, POU5F1, PTX3, AKAP12, HBB,
ATF2, TNFRSF1B, MTHFD2, IL6R, CD40LG, SORBS1, IL10RA, COL4A2, TRIM22, BORA, RFTN1, CUL4A, DNMT1, STAT5A, PER1, ARG2, NOX4, ITGAM, ARL6IP5, MAP3K6, MCM2, NAMPT, TH, SATB1, TP53I3,
UGT2B17, LMNA, MAD2L1, COL18A1, BMP7, GSTA1, CCL4, SLC40A1, SESN1, ABCA1, CEL, BLM, CCL11, A2M, NPY, CCAR1, UQCRB, RRM1, CST3, PROC, PHLDA1, ZNF552, EPCAM, TUBB3, IDI1,
AURKB, PTTG1, GSTM2, DUSP3, F2R, MMP14, ABCC6, ACTA2, SRC, SOCS3, FLT1, SELE, SMAD7, SLC19A1, MAGEA6, PTPN13, MATN2, FADS1, RAD50, HERPUD1, UTP3, PPL, SOX17, NSMAF, NTF3,
SLC2A1, AKR1B1, TFF1, MTUS1, TAT, TRAF2, AKT2, IL12A, AVP, CD55, CD68, ABCC5, TRIB3, THRB, TOB1, SLC16A6, ADAM19, CAP2, NDUFA3, SLBP, COLEC12, ISLR, HMGCR, JUNB, FOSL2,
NR0B2, SP1, FKBP1A, GUCY1B1, BARD1, DEPP1, G6PC1, PPP1R1B, PTK2B, PON1, THBD, CKS2, XPC, WIPI1, COL4A1, IL1R2, GPT, ATM, PDE1B, APOE, INA, MACF1, ATXN1, ERCC2, PSRC1,
STC1, MX1, SERPING1, CCL20, PHGDH, CYP26B1, SERPINA3, OSMR, ANGPT1, NDC80, FMO5, BUB1, TIPIN, NUDT4, SLC12A1, FABP4, TGFBR2, SLC28A1, SKIC8, SCNN1A, SLC22A3, CDKN2C, LTF, PSAP, CSNK2A1,
ATR, HSD17B4, GAP43, DPP4, SOS1, OGG1, ESM1, PRKCI, BST2, FOSL1, MAP2K4, CA3, MVP, TEK, SLC25A4, PRKCE, FABP3, TRIM38, PKM, STMN1, PNP, MFGE8, RND1, ID4, PPP2CA,
PPARA, NAV2, SLC67A1, KRT19, RELN, ACTC1, RUNX1, SLC1A4, CDC20, INS, PPM1A, ELOVL3, DNA2, PML, MYBL2, PARK7, SLPI, PNPLA2, CYBA, TNC, CYBB, H4C3, SLC19A2, FLNC, TCF3,
XPA, PCOLCE, CCR3, POMC, CDC25B, ATP1A1, SLC25A21, PHLDA2, DSE, QKI, TNFSF13B, GSTA4, XRCC6, HPCAL1, IL17RB, TGM2, FABP1, GSTA5, NOS1, PRDX1, NTRK2, CEBPA, EMP2, NDUFV2, DLC1,
LIF, BECN1, SLC1A2, CRH, RAF1, ALCAM, TMEM185B, PMEL, RIPK2, CA12, FCGR2A, HSPD1, NEK2, RASSF1, ANXA1, MAP1A, FANCL, REST, LAP3, DSC2, NLRP3, ST3GAL5, MAP3K7, MCM7, CAPN1,
FGA, TRIAP1, SLC2A4, TAFA5, NRIP1, ALOX5AP, LBP, NFKBIE, CDCA7, ANK3, PTGS1, ARHGDIB, SLC25A1, IFNGR2, SLC22A1, KLF2, AOX1, KITLG, MAF, HSPE1, MAOA, TK2, AGR2, OPTN, INHA,
DLAT, BCAR3, CDK5, DBI, ALPL, DNAJB1, FMO1, INTS15, EMP3, SLC13A3, KRT7, RRAS2, NIBAN1, RBPMS, ITGB2, GCH1, FGFR1, RFC1, RGL1, SLC39A7, NR1I3, PLEKHA5, CRYAB, PRKDC, HMMR,
LITAF, TK1, CASP4, IKBKB, PCK1, RAC2, GRPEL1, CELF2, PPM1D, PGRMC1, PDPK1, FOSB, ETV6, SAMHD1, AHCYL1, TP53INP1, MTHFR, OAT, F8, WEE1, LIPC, ABCB4, AGAP3, YIPF3, NME1,
NOCT, SPON2, GFRA1, GAS1, GOT2, SULT1A1, IL5, FOXN3, THNSL2, STK4, STK17A, MLLT3, LTBP2, EMP1, CENPF, PCK2, SLC1A1, MAPT, GSTM3, SQLE, SLC2A2, USP18, ZFP36L2, TPD52, EGR2,
PRDX2, ADAMTS1, CDC37, SUCLA2, TIMM23, MMP16, PLXNB2, CPT1A, UGT1A6, SRI, MME, MT1X, VEGFC, BCL2L12, EXTL1, AK1, KIF15, RPS6KA1, SORT1, IFIT2, GATA5, FMO2, RARB, MELK, MDK,
PLSCR1, ABCB6, BMP5, CLOCK, IL11, PLPP3, SLC20A1, GRB7, FOXC1, P4HA1, GDNF, GOLGA8A, CLEC2D, TUBB4B, TBX21, NDUFS8, PDXK, IL13RA1, CEBPD, RPS6KB1, SESN2, CLDN1, CALR, PROCR, CKAP2,
SRM, XRCC4, NFATC4, MPZL1, PKLR, GRN, SLC30A1, GJB1, MCCC2, FUCA1, NUSAP1, SERPINH1, HSP90AA1, LDHA, MIR150, LRRC47, FLNB, ZBTB24, REPS1, ROCK1, ACTG2, SFRP2, CAMK2A, NCF2, GUSB,
TNFRSF19, MYH10, VDAC1, CPN1, MAP7, UCHL1, ARL4C, PSAT1, PTP4A1, MSH2, CRABP2, DFFA, CYP27B1, PLAGL1, HTR3A, CSK, MTR, ITGB1, ALDH3A1, PTCH1, HTR2A, HMGA2, IL13, PARD3, MYOD1,
CCDC51, RAB20, DYNC1H1, ST14, MCF2L, FAM107A, FRMD4A, CRHBP, IGSF3, TAF5L, ACO2, CD69, BUB1B, C1QA, MKNK1, SNCG, BRD2, DDAH2, LYPLA1, HMGN3, PLP1, CDKN2B, MBNL1, HINT1, COX7B,
MYOF, ATG7, CYP19A1, STAT6, PLK3, DUSP10, HTRA1, MUCL1, ZNF544, TGFA, HMG20B, FOXF2, RGS13, TRIM26, IL15RA, DUSP6, NHERF1, KRT17, NOL3, TDG, SDHB, ANGPTL2, FXYD3, MYL1, CYP26A1,
COX6B1, MYO6, CYP27A1, KLF9, THRSP, TGFB3, SERPINE2, S1PR1, IFNGR1, FKBP1B, TANK, PLXNA2, ENC1, IFITM2, APOD, ABCA7, TEX261, KCNQ4, FADS2, COMT, LYN, PLEKHF1, SLC7A8, MEST, ARRDC2,
CD151, SLC25A3, CRY1, SMAD2, CD80, ZNF200, INKA2, HES1, CREM, GAD1, RRAD, KCNMA1, MCM10, MOK, UBL3, CD52, PTPRG, GAS7, SELENOP, FOXO1, IL2RA, TSC22D3, CALCA, CEACAM1, DBP,
BIK, NID2, KCNK1, ANPEP, ATP2A1, SLCO3A1, ECI1, LEF1, RSRP1, PELI1, OCLN, GSTA2, TMEFF1, ARHGAP45, CD2, PKN2, FTL, ITGAV, CISH, EGR3, EZH2, MYH6, EVI2A, VGF, PPAT,
GAB1, ATP5PD, ABHD2, LTBP1, PRDX6, GART, CTTN, FNBP1, RANBP1, KAZN, DENND5A, ZDHHC14, CKM, ACADM, CNR1, NCF1, RACGAP1, CLDN4, ACTA1, RASA1, BIN1, IFIH1, FUT8, ASL, LGALS8,
GLI2, PGK1, INSR, CBR1, E2F8, RBL2, TEAD1, HDAC9, PUS3, DENND2B, PLCL1, PDE8A, RHOB, TSC22D1, H6PD, FANCI, MXI1, SLC46A1, STAT4, NRG1, SLC10A4, WNT16, PLAUR, MYCN, FGF7,
LTA, ACAA1, MAP4K4, SOX18, ALOX12, NDUFS1, GZMB, ATP2B4, MASP1, STK39, TPP1, FBLN5, ITGAE, MPC2, CBLL1, HNRNPD, NXN, RNF34, KIFAP3, GNAS, HGF, CCNF, CD74, CCNC, LPO,
GRK5, H2BC21, NAB2, MT-CO2, CTSS, AQP9, TKT, NEFM, TPM1, FGFR2, CHAC1, SOX4, SLC1A3, AP2B1, MAGED1, ABCB9, SNAP29, MBD4, CYP2C8, NID1, SERINC3, DDB2, EREG, TOP2B, DBN1,
EFNA1, TREX1, CCNL1, SUCLG1, ZBED1, ZNF45, VOPP1, RELB, FBXO32, IRF1, MRE11, C4B, GLDC, CHI3L1, PCDH7, GTPBP4, SLC16A4, SNRPA1, ACER2, CFB, S100A10, APLP1, PFKFB3, TJP1, CCL7,
LOX, HDHD3, SLC23A2, WFDC2, RAD51C, MRC1, RAD23B, STAT2, ARC, STC2, KLF5, RXRG, UCP1, SOX9, INPP4B, LARP6, GFI1, MFAP2, DNAJC5, PRKAG2, PPM1G, COX5A, DCXR, PLLP, SLCO2A1,
CD8A, KMT2A, PTPRD, EIF4A2, RERG, SORL1, ZBTB20, BGN, FZR1, DGCR6, TNFRSF10C, SGCE, HIC2, C1S, PIK3R1, DST, LOXL2, PSME1, HAMP, PLCG1, ALDOC, WFDC1, MYCBP, ART3, KLK6,
PFDN5, DNASE1, GASK1B, PPP2R5C, SOCS5, COL13A1, SERPINC1, ABL1, ABCG1, TDO2, UMPS, CYP2S1, TMSB4X, AS3MT, SLC27A1, SIK1, PDGFB, BCL2A1, IL33R, FGF1, ARG1, UGT1A7, ALPI, ZNF655, ANGEL2,
CD86, AIF1, RACK1, FGF5, RYR2, EIF4G3, IER5, ANGPT2, MED13L, ZBTB16, MARS1, FARS2, NECTIN2, CD40, ACO1, GSTT2, LDHB, KIT, CDC25C, OGT, PTGIS, AK2, BACH1, IFI35, RGS17,
ATP5PF, AP1S2, IRF2, KDM4B, USP3, RAB27A, EEPD1, WNT5B, PBX2, RBP1, IDH1, ITGA4, APOC1, LGALS3BP, IDH3A, USP2, SMAD3, CDC42, UPK3A, SLC10A6, TMEM200A, EPHX2, MT1G, TNS1, RBBP4,
GRB2, HLA-DQB1, NEK4, PAFAH1B3, MFN2, AGPAT2, PAIP1, CRIM1, TNFSF13, VASN, BAG3, NPM1, ALOX5, DNAJB4, PCSK9, AHCY, LUM, NINJ1, SLC16A3, PIK3CD, IL7, FAM234B, JAK2, PLD1, TBC1D4,
FST, SLC3A1, ATP1B1, NDUFS5, ADCY9, PKIA, KIF3A, ROR1, TRIM28, JAM2, GALNT3, MAP3K4, NPTX2, ADRB2, ZMYND8, PAWR, MT1E, COL5A2, TFDP1, TRAF1, SNAI2, SHH, KYNU, GRIA2, POLA1,
APOB, DRAP1, ANAPC7, GRIN3B, FABP5, SIRT1, PSMA4, UBE2I, FABP2, ADRA1B, TNFAIP6, FAM111A, NPAS2, MFN1, EFEMP2, NDUFB2, EPHB2, SLC28A2, AGL, BCKDHA, MAGI1, ZC3HAV1, ABTB2, LRIG1, TXN,
ABCG5, DHCR24, HPRT1, SLC11A2, ID1, LPAR1, RSAD2, MALAT1, MLH1, PTPRC, BDKRB1, CYP2B6, SERPINA1, SLC31A2, PKIB, MIR34A, PMS1, MPST, LRBA, ANGPTL4, COA7, KRR1, MAPKAPK2, TMEM134, ASAH1,
AP2S1, SLC39A8, BTBD3, SCUBE2, ACADVL, TMSB10, GPER1, ZC3H3, MARCHF6, GHR, SLC6A6, SLC6A8, ZMAT3, PITPNC1, SCN1A, STBD1, KIF4A, TUBG1, CCN4, ADAM10, NFYA, EXT1, CTBP2, CDC14B, TCF12,
KLF13, TRIM63, SYNCRIP, SLC25A20, CD47, SLC6A4, ENPP2, EEFSEC, ARTN, ACVR1B, LSM7, DPF1, FKBPL, CRABP1, NMT2, NEUROD1, TASOR, COL4A4, ARHGAP19, PRKAR2A, ADCY6, LYZ, PPP1R14A, RGS10, BDH2,
CD34, ANK2, POLQ, UCK2, SMPDL3A, MAPK7, SLC2A9, H1-2, COL11A1, MGST2, BCL3, AKR7A3, MXD1, BHLHE40, GSN, ADORA2A, ELOVL6, ORM1, APOA4, HSPA1L, HMOX2, MAPK10, THY1, PAX6, ECE1,
SMAD4, MUC1, AVPI1, GNB2, OGN, CLTB, PTPRE, TNIK, HSP90B1, CDCA8, PLOD2, SREBF2, EIF5A, RTN4, ARHGDIA, LIFR, MRM2, RBM34, GPR176, DEF6, MAD2L2, PHC2, WASHC3, PDGFRA, PKNOX2,
IFT20, ANKRD33B, PMF1, NDRG1, CSTF3, DBT, NGEF, SORBS2, HNRNPAB, DLL1, NEK6, S100A1, ARAF, CSF1R, PTGR1, LIG1, LSS, DNAJB9, MMP10, KLHL24, TUBB6, CYP11A1, LGALS1, SLC10A1, YWHAE,
DGAT1, TRIB1, FABP7, SNCA, ABLIM1, CALB2, SYN2, PTPN3, FZD5, FOXP3, LBH, MERTK

Link: http://ctdbase.org/detail.go?type=disease&acc=MESH:D007970
